Gene set: JHOS-2
Species: Homo sapiens
Database: Enrichr library DepMap CRISPR GeneDependency CellLines 2023
Set type: genes whose CRISPR knockout reduces the fitness of a cancer cell line
Resource: https://depmap.org/

Genes (332):
ABHD17A, ADH5, AGBL4, ALG10B, ALG8, APC, AQP7, ARF1, ARHGAP11A, ARHGAP29, ARID2, ARPC2, ARTN, ASH2L, ATP5MC1, ATP5MG, ATXN10, BAP1, BET1, BIRC6, BRAT1, BRD7, BRMS1, BRPF1, C1orf122,
C9orf78, CACNB1, CACYBP, CAMLG, CAND1, CCDC43, CDCA3, CDH2, CEP350, CEP43, CERS2, CFDP1, CHCHD3, CHTOP, CIP2A, CITED4, COG4, COG7, COMMD3, COX6C, COXFA4, CPOX, CRK, CSDE1, CSK,
CTAGE9, CTNNBIP1, CWC25, CXCL2, CXXC1, DCP2, DDA1, DHX35, DICER1, DLG5, DLST, DNAJC19, DPM1, DPM2, DPM3, DPY30, DUSP22, EAF1, EDC4, EEF1A1, EEFSEC, EFR3A, EGFR, EPOP, ERCC6L,
EXOC8, FAAP100, FAAP20, FAAP24, FANCA, FANCC, FANCD2, FANCE, FANCF, FANCI, FANCL, FANCM, FBXO11, FBXO42, FCGR1A, FERMT2, FGFR1OP2, FOSL1, FZR1, GAB2, GET1, GLRX5, GMNN, GOLGA6D, GOLGA6L6,
GOLGA8N, GOLGA8R, GOLT1B, HAP1, HAPLN2, HBS1L, HK2, HMGN1, HUS1, IDH3A, ILK, IMPDH2, INS, INTS14, INTS15, INTS4, IPPK, IST1, ITGAV, ITGB5, JMJD6, JUN, KATNB1, KCND3, KCTD10,
KLF16, KLF5, KMT2D, KRAS, KRT8, LCE1F, LCE2C, LDB1, LEMD2, LENG1, LEO1, LIG1, LIN54, LRRC37A2, LSM14A, LUC7L2, MAEA, MAPRE1, MARK2, MCMBP, MED10, MED19, MED24, MEN1, METTL1,
METTL5, MIOS, MON2, MPHOSPH6, MPRIP, MRPL58, MRPS25, MRPS28, MSL1, MTRF1L, MYBL2, MYO3B, NACA2, NACC1, NAF1, NCKAP1, NR2C2AP, NRDC, NSMCE2, NSUN4, NUDT17, NUP188, NUP58, OR4C46, OR4D9,
OR5AK2, OR5AS1, OR5L2, OR5M8, OR5T2, OR8H2, OR8I2, OR8K5, OR9G1, ORC3, OST4, PALB2, PARD6B, PAX8, PCM1, PCNX3, PDPR, PDS5B, PIGH, PIK3R4, PKN2, PLA2G12A, PNISR, PNKP, POLR1G,
POLR2M, POLR3D, PPIAL4G, PRCC, PRDM10, PRDX1, PRKAR1A, PRKCE, PRPF39, PSTK, PTK2, PTTG1, PXN, QRICH1, RAB43, RAB7A, RBM18, RBM33, RCC1L, RELA, REST, REV3L, RHOA, RIF1, RMI2,
RNASEK, RNF168, RNF25, RNF31, ROPN1, RPE65, RPL13A, RPL15, RPL21, RPL23A, RPL35A, RPL36A, RPL6, RPL7L1, RPP25L, RPS10, RPS2, RPSA, RRN3, RTRAF, SCAF4, SCYL1, SDHB, SEPHS2, SEPSECS,
SLC25A38, SLC25A51, SLC35A2, SLC35B2, SLC38A7, SLC39A10, SLC3A2, SLMAP, SMG1, SMURF2, SNRPD3, SOWAHC, SPATA31A7, SPRR1B, SPTSSA, SSBP3, STAMBP, STARD7, STRIP1, SUMO2, TACC3, TADA2A, TADA3, TAFAZZIN, TBC1D10B,
TEDC1, TEDC2, THOC6, TIMM50, TIPARP, TLN1, TOR2A, TP53BP2, TPRKB, TRMT10C, TRMT6, TRMT61A, TRNAU1AP, TSEN34, TSLIG3B, TUFM, UBA5, UBA6, UBB, UBC, UBE2H, UBE2S, UBE2T, UBIAD1, UBR5,
UFC1, UFL1, UFM1, UMPS, UQCC3, USE1, USP1, USP18, VAT1, VCL, VEZF1, VOPP1, VPS16, VPS4A, WDR26, WDR36, WDR48, WDR59, WDR70, WWTR1, XKR8, YAP1, YEATS2, YWHAZ, ZBTB12,
ZFC3H1, ZFP36L1, ZFP36L2, ZFX, ZNF285, ZNF706, ZZZ3
